GO term: entrainment of circadian clock
Species: Danio rerio
Database: Gene Ontology annotations
Description: The synchronization of a circadian rhythm to environmental time cues such as light.
Identifier: GO:0009649
Parent terms: is a response to external stimulus; is a regulation of circadian rhythm
Child terms with annotated genes: entrainment of circadian clock by photoperiod (6)
Aspect: biological process
Evidence codes: IDA direct assay

Genes annotated directly (1):
- cry1a (cryptochrome circadian regulator 1a): acts upstream of or within, IDA PMID:17785416

Further genes annotated to more specific terms (6):
- si:ch1073-390k14.1 (si:ch1073-390k14.1)
- per2 (period circadian clock 2)
- fbxl3l (F-box and leucine-rich repeat protein 3, like)
- cry3b (cryptochrome circadian regulator 3b)
- cry3a (cryptochrome circadian regulator 3a)
- per1a (period circadian clock 1a)
